condensed chromosome, centromeric region (GO:0000779)
Caenorhabditis elegans, WormEnrichr library Coexpression Predicted GO Cellular Component 2018

Set type: genes predicted for the term from their co-expression with genes already linked to it

Genes (26):
- ung-1 (Uracil-DNA glycosylase)
- bud-31 (Protein BUD31 homolog)
- pola-1 (DNA polymerase)
- zen-4 (Kinesin-like protein)
- efl-1 (E2F/DP family winged-helix DNA-binding domain-containing protein)
- act-2 (Actin-2)
- T19H12.2 (Acidic leucine-rich nuclear phosphoprotein 32-related protein 2)
- mrg-1 (Mortality factor related protein 1)
- plk-1 (Serine/threonine-protein kinase plk-1)
- ran-1 (GTP-binding nuclear protein ran-1)
- lin-53 (putative histone-binding protein lin-53)
- pig-1 (Maternal embryonic leucine zipper kinase)
- cdk-1 (Cyclin-dependent kinase 1)
- cyk-4 (Rac GTPase-activating protein 1)
- pcn-1 (Proliferating cell nuclear antigen)
- bub-3 (Mitotic checkpoint protein bub-3)
- cdl-1 (Histone RNA hairpin-binding protein)
- rfc-3 (Replication factor C subunit 3)
- ssup-72 (RNA polymerase II subunit A C-terminal domain phosphatase ssup-72)
- cyb-1 (G2/mitotic-specific cyclin-B1)
- crn-1 (Flap endonuclease 1)
- icp-1 (Inner centromere protein ARK-binding domain-containing protein)
- lin-65 (ML domain-containing protein;RING-type domain-containing protein;uncharacterized protein)
- dscc-1 (Sister chromatid cohesion protein DCC1)
- hel-1 (Spliceosome RNA helicase DDX39B homolog)
- lin-54 (CRC domain-containing protein;Protein lin-54)
